Relations of Homo sapiens CCL14 in curated interaction databases, through Pathway Commons

CCL14 interacts with ACKR2 (BioGRID/HPRD) [PMID 9405404]; AKT2 (BioGRID) [PMID 21988832]; AMZ2 (IntAct/BioGRID) [PMID 28514442, 33961781]; ARRB1 (IntAct/BioGRID) [PMID 17353931]; CCL11 (IntAct/BioGRID) [PMID 28381538]; CCL22 (IntAct/BioGRID) [PMID 28381538]; CCR1 (DIP/HPRD) [PMID 9687537, 11085751]; CCR3 (HPRD) [PMID 11085751]; CCR5 (HPRD) [PMID 11085751]; DNLZ (IntAct/BioGRID) [PMID 28514442, 33961781]; EXOSC8 (BioGRID) [PMID 34133714]; HNF4A (BIND) [PMID 14988562]; LRFN1 (IntAct/BioGRID) [PMID 28514442, 33961781]; NOA1 (BioGRID) [PMID 34133714]; PDIA5 (IntAct/BioGRID) [PMID 28514442]; PIK3R1 (IntAct/BioGRID) [PMID 21988832]; RBPMS (BioGRID) [PMID 34133714]; SLC26A1 (HPRD) [PMID 15338056]; VWA1 (IntAct/BioGRID) [PMID 28514442, 33961781].